Gene set: PMC3846882-pone.0081734.s009.xlsx-3 SA Pull Down Upper band-Unnamed 1
Species: Homo sapiens
Database: Enrichr library Rummagene signatures
Study: PMC3846882
Set type: gene sets mined from supplementary tables of open-access papers
Resource: https://rummagene.com/

Labelled down (13):
DARS1, DDX21, EEF2, EPRS1, HRNR, IARS1, KARS1, NUCLEOLIN, PSMD2, PTPRF, RARS1, TARS3, UBC
